ORMDL3
Homo sapiens, miEAA, NPInter precursor

microRNAs (3):
- hsa-mir-181d
- hsa-mir-24-1
- hsa-mir-181c
